# MAP kinase kinase activity

Organism: Gallus gallus
Source: Gene Ontology annotations
Aspect: molecular function
Evidence codes: IBA biological aspect of ancestor; IEA electronic annotation

Catalysis of the concomitant phosphorylation of threonine (T) and tyrosine (Y) residues in a T-X-Y motif in the activation loop of a MAP kinase (MAPK) substrate.

Genes annotated directly (4):
- MAP2K1 (mitogen-activated protein kinase kinase 1): enables, IEA; IBA
- MAP2K2 (mitogen-activated protein kinase kinase 2): enables, IEA; IBA
- MAP2K4 (mitogen-activated protein kinase kinase 4): enables, IEA; IBA
- SBK2 (SH3 domain binding kinase family member 2): enables, IBA

Genes annotated directly: enables, IEA (5):
BRAF, MAP2K3, MAP2K5, MAP2K6, PAK3

Identifier: GO:0004708
Synonyms: ERK activator kinase activity; MAPK activator activity; MAPKK activity
Parent terms: is a protein serine/threonine/tyrosine kinase activity
